PPARG-related familial partial lipodystrophy
Homo sapiens, Orphanet rare diseases and associated genes

A rare familial partial lipodystrophy characterized by adult onset of distal lipoatrophy with gluteofemoral fat loss, as well as increased fat accumulation in the face and trunk and visceral adiposity. Additional manifestations include diabetes mellitus, atherogenic dyslipidemia, eyelid xanthelasmas, arterial hypertension, cardiovascular disease, hepatic steatosis, acanthosis nigricans on axillae and neck, hirsutism, and muscular hypertrophy of the lower limbs.

Identifier: ORPHA:79083
Parent terms: is a Familial partial lipodystrophy

Associated genes (1):
- PPARG (peroxisome proliferator activated receptor gamma): disease-causing germline mutation(s), PMID:12453919 PMID:11788685
